Rice dwarf virus (isolate S): curated Gene Ontology annotations
Source: UniProt-GOA
Evidence codes: ISS sequence or structural similarity

symbiont entry into host cell (biological process, GO:0046718)
- S8 (Outer capsid protein P8): involved in, ISS

host cell cytoplasm (cellular component, GO:0030430)
- S8: located in, ISS

host cell cytoplasmic vesicle (cellular component, GO:0044161)
- S8: located in, ISS
